# hematopoietic system

Organism: Homo sapiens
Source: TISSUES (Jensen lab), knowledge channel; confidence from 1 to 5
Aspect: BrendaTissueOBO

The tissues concerned in production of the blood, including the bone marrow, liver, lymph nodes, spleen, and thymus.

Genes annotated directly: confidence 4, UniProtKB-RC (3463):
61E3.4.4-001, A2M, A8K0M9_HUMAN, A8K854_HUMAN, AAK1, AASDH, AASDHPPT, AATF, ABCA13, ABCA6, ABCA7, ABCB10, ABCB7, ABCB9, ABCC10, ABCC3, ABHD14A, ABHD17A, ABHD18, ABHD8, ABI1, ABLIM1, ABLIM3, ACAA1, ACAD11,
ACAD9, ACADVL, ACAN, ACAP1, ACAP2, ACAP3, ACBD3, ACBD5, ACES_HUMAN, ACIN1, ACKR1, ACLY, ACOT2, ACOT8, ACP1, ACP2, ACP5, ACR, ACSM6, ACSS2, ACTB, ACTC1, ACTG1, ACTL7A, ACTN1,
ACTN4, ACTR1B, ACTR3, ACTR3B, ADA, ADA2, ADAM10, ADAM17, ADAM19, ADAM28, ADAM8, ADAMTS17, ADAP2, ADAR, ADAT2, ADCY4, ADCY6, ADD1, ADD2, ADD3, ADGRA2, ADGRE1, ADGRG5, ADNP, ADORA2A,
ADPGK, ADPRH, ADPRM, ADRA1A, ADRA2A, ADRB2, AFAP1L1, AFF3, AFF4, AGAP2, AGFG1, AGO3, AGPAT4, AGT, AGTPBP1, AGTR1, AGTR2, AHCTF1, AHCY, AHNAK, AHSA1, AHSG, AHSP, AIF1, AIM2,
AIMP2, AIRE, AK3, AKAP17A, AKAP5, AKIP1, AKIRIN1, AKNA, AKT2, ALAD, ALAS2, ALB, ALDH16A1, ALDH1A1, ALDH2, ALDH5A1, ALDH6A1, ALDH9A1, ALDOA, ALG5, ALKBH3, ALKBH5, ALKBH7, ALLC, ALMS1,
ALOX15, ALOX5AP, ALPK1, AMER1, AMOTL1, AMPD2, AMZ2, ANAPC11, ANAPC15, ANGPTL4, ANK1, ANKIB1, ANKRD12, ANKRD13A, ANKRD13D, ANKRD17, ANKRD26, ANKRD27, ANKRD36C, ANKRD46, ANKS1A, ANO10, ANO9, ANP32A, ANP32E,
ANPEP, ANTXR2, ANXA11, ANXA3, ANXA6, ANXA9, AOAH, AP1B1, AP1M1, AP1S2, AP1S3, AP2B1, AP3B1, AP3D1, AP3M1, AP4M1, AP5S1, APAF1, APBB1IP, APC, APCDD1, APEX1, API5, APIP, APOA1,
APOA2, APOBEC1, APOBEC3D, APOBEC3F, APOC3, APOE, APOL3, APOL6, APP, APRT, APTX, AQP3, AR, ARF6, ARFGAP1, ARG1, ARG2, ARGLU1, ARHGAP1, ARHGAP15, ARHGAP19, ARHGAP24, ARHGAP25, ARHGAP30, ARHGAP35,
ARHGAP45, ARHGAP6, ARHGAP9, ARHGDIA, ARHGDIB, ARHGEF12, ARHGEF18, ARHGEF2, ARHGEF39, ARHGEF40, ARHGEF5, ARIH1, ARL11, ARL5A, ARL6IP5, ARMC1, ARMC5, ARPC1B, ARPC2, ARPC3, ARPC4, ARPC4-TTLL3, ARPC5, ARRB1, ARRDC1,
ASAH1, ASAP1, ASAP2, ASB2, ASB6, ASCC2, ASCC3, ASF1A, ASPM, ATAD2, ATAD3B, ATF1, ATF2, ATF6B, ATG10, ATG16L2, ATG2A, ATG2B, ATG3, ATG9A, ATL1, ATP10D, ATP1A2, ATP2A1, ATP2A3,
ATP2B1, ATP2B4, ATP2C1, ATP5MF, ATP5MG, ATP5MJ, ATP5MK, ATP5PD, ATP5PO, ATP6V1A, ATP6V1G1, ATP8A1, ATPAF1, ATR, ATRAID, ATRIP, ATRN, ATXN2L, ATXN7, ATXN7L3, AUP1, AURKA, AURKB, AXIN2, AZGP1,
AZU1, B2M, B3GNT7, B4DKV0_HUMAN, B4DLE8_HUMAN, B4DQ47_HUMAN, B4GALT3, B5MC82_HUMAN, BABAM1, BAG1, BANK1, BANP, BAZ1A, BAZ2A, BBS12, BBS9, BCAS3, BCAS4, BCL10, BCL11A, BCL11B, BCL2A1, BCL2L11, BCLAF1, BCOR,
BCORL1, BCR, BDNF, BEST3, BEX2, BHLHE40, BIK, BIN1, BIN2, BIRC2, BIRC3, BLK, BLMH, BLOC1S5, BLOC1S6, BLTP1, BLVRB, BMF, BMI1, BMP5, BMX, BNIP2, BOC, BOLA2, BOLA2B,
BOP1, BPI, BPIFB6, BRAT1, BRD7, BRD8, BRF2, BRK1, BRSK1, BRWD3, BST2, BTAF1, BTBD2, BTD, BTF3, BTK, BTLA, BTN2A1, BTN3A2, BTN3A3, BTRC, BUB3, BUD31, BZW2, C10orf105,
C12orf57, C16orf54, C19orf12, C1GALT1C1, C1orf159, C1orf35, C1QA, C1QC, C1RL, C1S, C2CD2L, C2orf15, C3, C3orf38, C3orf52, C4A, C6, C8A, C8G, C9, C9orf78, CA1, CA5B, CACFD1, CACNA2D4,
CALCOCO1, CALCOCO2, CALHM3, CALM1, CALM2, CALM3, CALU, CAMK1, CAMK2N2, CAMK4, CANX, CAP1, CAPN2, CAPN8, CAPZA1, CAPZA2, CAPZB, CARD16, CARD19, CARD8, CARD9, CARF, CARHSP1, CARMIL3, CASP10,
CASP2, CASP3, CASP4, CASP5, CASP6, CASP7, CASP8, CASP9, CASS4, CAT, CAVIN2, CBX2, CCAR1, CCAR2, CCDC106, CCDC15, CCDC167, CCDC22, CCDC3, CCDC47, CCDC59, CCDC6, CCDC86, CCDC88B, CCHCR1,
CCKAR, CCKBR, CCL11, CCL14, CCL15, CCL15-CCL14, CCL17, CCL18, CCL19, CCL21, CCL22, CCL23, CCL25, CCL27, CCL3, CCL3L1, CCL3L3, CCL4, CCL4L1, CCL4L2, CCL5, CCL7, CCM2, CCNA1, CCND3,
CCNF, CCNG1, CCNG2, CCNI, CCNK, CCNL2, CCNO, CCNQ, CCNY, CCP110, CCPG1, CCR1, CCR2, CCR3, CCR4, CCR8, CCRL2, CCT2, CCT3, CCT4, CCT5, CCT6A, CD109, CD14, CD151,
CD160, CD163, CD163L1, CD164, CD19, CD1A, CD1E, CD2, CD200, CD200R1L, CD22, CD226, CD244, CD27, CD28, CD2AP, CD2BP2, CD300A, CD300E, CD300LB, CD300LD, CD300LF, CD33, CD36, CD3D,
CD3E, CD4, CD40, CD40LG, CD44, CD47, CD5, CD52, CD53, CD58, CD59, CD5L, CD63, CD68, CD69, CD72, CD74, CD79A, CD79B, CD80, CD82, CD83, CD84, CD8B, CD9,
CD93, CD96, CD99, CD99L2, CDA, CDC123, CDC20, CDC25A, CDC37, CDC42, CDC42EP1, CDC50A, CDCA7, CDH16, CDIP1, CDIPT, CDK11B, CDK5RAP1, CDK5RAP2, CDK7, CDKN2D, CDNF, CDS1, CDS2, CDV3,
CDX2, CEACAM1, CEACAM3, CEACAM8, CEBPG, CELF6, CENPC, CENPM, CENPP, CENPV, CEP131, CEP135, CEP164, CEP192, CEP290, CEP350, CEP43, CEP57, CEP63, CEP68, CEP70, CEP72, CEP76, CEP78, CEP85L,
CEP95, CEPT1, CER1, CERS2, CES1, CES4A, CETP, CFAP263, CFAP298, CFB, CFD, CFL1, CFLAR, CFP, CGAS, CGN, CHAF1B, CHAT, CHD2, CHD3, CHD6, CHD7, CHD8, CHEK1, CHEK2,
CHI3L1, CHIT1, CHKB, CHMP2A, CHMP4A, CHMP5, CHMP7, CHRNA1, CHRNA10, CHRNA3, CHST15, CHST4, CHTF18, CHTOP, CHUK, CIAO1, CIAO2B, CIRSR, CISD1, CIZ1, CKAP2L, CKAP4, CKLF, CLASP1, CLASP2,
CLDN19, CLDND1, CLEC10A, CLEC12A, CLEC16A, CLEC17A, CLEC2A, CLEC2D, CLEC4D, CLEC6A, CLEC7A, CLIC4, CLIP1, CLK1, CLLU1, CLPP, CLPTM1, CLSTN3, CLTC, CLU, CLUH, CMC2, CMC4, CMPK2, CMTM4,
CMTM6, CMTM8, CNDP2, CNGA1, CNIH1, CNIH4, CNN2, CNOT12, CNOT2, CNPY3, CNR2, CNST, CNTRL, COA3, COASY, COG3, COG4, COG5, COIL, COL11A1, COL16A1, COL1A1, COL2A1, COL6A6, COL8A2,
COLQ, COMMD10, COMMD2, COMMD3, COMMD9, COP1, COPB1, COPB2, COPE, COPS3, COPS7A, COPZ1, COQ8B, COQ9, CORO1A, CORO6, COTL1, COX16, COX6B1, COX7A2, CPAP, CPLX3, CPNE5, CPSF2, CPSF6,
CR2, CRACR2B, CREG1, CRIPT, CRISPLD2, CRKL, CRLF1, CRLF2, CRNKL1, CROCC, CRTC3, CRYAA, CRYBG3, CRYGS, CRYZL1, CS, CSF1, CSF2, CSF2RA, CSF3R, CSNK1D, CSNK2A1, CSRNP3, CST3, CST5,
CST6, CST7, CSTPP1, CTBP2, CTDP1, CTDSP1, CTDSP2, CTDSPL2, CTIF, CTLA4, CTNS, CTPS1, CTR9, CTSA, CTSC, CTSD, CTSG, CTSK, CTSV, CTSZ, CTTN, CUL9, CUX1, CWC22, CX3CR1,
CXCL1, CXCL11, CXCL12, CXCL13, CXCL16, CXCL3, CXCL5, CXCL6, CXCL8, CXCL9, CXCR1, CXCR3, CXCR4, CXCR5, CXCR6, CXXC5, CYB561, CYB561A3, CYB5A, CYB5B, CYB5R1, CYB5R3, CYB5R5, CYBB, CYLD,
CYP11B1, CYP11B2, CYP1A1, CYP20A1, CYP27A1, CYP2C8, CYP2S1, CYP2U1, CYP4F2, CYP4F3, CYP7B1, CYREN, CYSLTR1, CYTH4, CYTIP, CYTL1, CYYR1, DAAM1, DAD1, DALRD3, DAPP1, DAZAP2, DBI, DBN1, DBNL,
DCAF12, DCAF13, DCAF7, DCP2, DCPH1, DCPS, DCST2, DCSTAMP, DCTN2, DCXR, DDB1, DDIT4L, DDOST, DDR2, DDRGK1, DDX18, DDX27, DDX43, DDX52, DEDD, DEF6, DEFA1, DEFA1B, DEFA3, DEFB103A,
DEFB103B, DENND1A, DENND1C, DENND2B, DENND4C, DENND6A, DERL1, DERL2, DGAT2, DGCR6, DGCR6L, DGKA, DGKD, DGKG, DGLUCY, DHPS, DHX30, DHX35, DHX38, DHX40, DIAPH1, DIP2A, DIS3, DKFZP666M039.1-201, DLG3,
DLGAP5, DLST, DMAC1, DMC1, DMTN, DNA2, DNAH1, DNAH6, DNAJB11, DNAJB2, DNAJB4, DNAJC17, DNAJC2, DNAJC3, DNAJC5, DNAJC8, DNALI1, DNASE1L1, DNASE1L2, DNASE1L3, DNHD1, DNM1, DNM1L, DNTT, DNTTIP1,
DNTTIP2, DOCK10, DOCK2, DOCK6, DOCK7, DOCK8, DOHH, DOK1, DOK3, DOK4, DOK7, DOLK, DOT1L, DPH5, DPP3, DPP4, DPP9, DR1, DRD5, DRG2, DRP2, DSTN, DSTYK, DTD1, DTL,
DTX1, DTX2, DTX3L, DUSP22, DUSP5, DUSP7, DUT, DYNLRB1, DYSF, E2F3, E2F6, E2F8, E9PJC4_HUMAN, E9PME4_HUMAN, EBAG9, ECD, ECE1, ECH1, EDC4, EDEM1, EDRF1, EED, EEF1AKMT2, EEF1D, EEF1E1,
EEF1G, EEF2, EEF2K, EEPD1, EFHD1, EGFLAM, EGR3, EHBP1L1, EHD1, EHD3, EHMT1, EIF1B, EIF2A, EIF2B3, EIF2B5, EIF2S3, EIF3C, EIF3D, EIF3K, EIF3L, EIF3M, EIF4A2, EIF4A3, EIF4E2, EIF4EBP1,
EIF4EBP3, EIF4ENIF1, EIF4G1, EIF4G2, EIF4G3, EIF5A, EIF5B, EIF6, ELANE, ELF1, ELK4, ELMOD3, ELOC, ELP2, ELP5, EMC4, EMD, EME2, EMILIN1, EMP1, EMP2, EMP3, ENAH, ENO1, ENO2,
ENTREP1, ENTREP3, ENY2, EOGT, EP400, EPB41, EPB41L2, EPB42, EPN1, EPOR, EPPK1, EPS15, EPX, ERAP1, ERBIN, ERG, ERG28, ERLIN1, ERLIN2, ERN1, ERO1B, ERP44, ESAM, ESCO1, ESCO2,
ESF1, ESM1, ESYT1, ESYT2, ETF1, ETV7, EVI2B, EVL, EWSR1, EXOC1, EXOC2, EXOC3, EXOC3L1, EXOC8, EXOG, EXOSC10, F11R, F12, F2, F2RL2, F5, F8A3, FAAH, FAAP100, FAF2,
FAM107B, FAM110B, FAM13A, FAM156A, FAM156B, FAM162A, FAM24B, FAM32A, FAM76A, FANCA, FANCC, FANCD2, FARS2, FARSA, FARSB, FAS, FASLG, FASTK, FAT1, FAT4, FBF1, FBP1, FBXL12, FBXL20, FBXO3,
FBXO8, FBXW11, FBXW9, FCAMR, FCER1G, FCER2, FCGR1BP, FCGR2B, FCGR3A, FCGR3B, FCHO1, FCMR, FCRL1, FCRL2, FCRL3, FCRL4, FCRL5, FCRL6, FCRLA, FCSK, FDCSP, FDXACB1, FERMT3, FGA, FGB,
FGD2, FGD3, FGD5, FGF2, FGFBP2, FGFR1OP2, FGFR2, FGFR4, FGG, FGL2, FHL1, FHL2, FHOD1, FIP1L1, FIZ1, FKBP11, FKBP1A, FKBP3, FKBP4, FKBP5, FLCN, FLI1, FLII, FLNA, FLNC,
FLT3, FLT3LG, FLVCR1, FLVCR2, FMC1, FMNL1, FN1, FNBP1, FNDC1, FNIP2, FOLR1, FOLR3, FOSB, FOSL1, FOXK2, FOXM1, FOXN1, FOXO1, FOXO4, FOXP1, FPGS, FPR2, FRK, FRMD1, FRMD4B,
FRZB, FTSJ1, FUCA1, FUNDC2, FURIN, FUS, FUT3, FUT4, FUT5, FUT7, FXR1, FXR2, FXYD5, FXYD6, FYB1, FYCO1, FYN, FYRD1, FYTTD1, FZD5, G3BP1, G6PD, GAB3, GABARAPL1, GAL,
GALNT10, GALNT2, GALNT6, GALT, GAMT, GANAB, GANC, GAPDH, GAREM2, GAS2L1, GAS6, GATA1, GATA3, GATB, GBA2, GBF1, GBP2, GBP4, GCA, GCDH, GCH1, GDAP1, GDPD2, GEM, GEMIN5,
GET4, GFAP, GFI1B, GFPT2, GFUS, GGPS1, GGT7, GHRL, GIGYF2, GIMAP1, GIMAP8, GINS2, GINS4, GIT1, GJA4, GJB2, GK, GK5, GLA, GLB1, GLDC, GLG1, GLIPR1L2, GLMP, GLO1,
GLRX, GLRX3, GLYR1, GMFG, GMIP, GMPPA, GMPR2, GNA11, GNA13, GNA14, GNAQ, GNB5, GNG2, GNG5, GNGT1, GNGT2, GOLGA7, GOLM2, GOLT1B, GOSR1, GP1BA, GP1BB, GP5, GP9, GPA33,
GPBAR1, GPD2, GPLD1, GPN1, GPN3, GPNMB, GPR107, GPR132, GPR137B, GPR171, GPR18, GPR183, GPR65, GPRASP2, GPSM1, GPSM3, GPX3, GPX7, GRAP, GRAP2, GRB2, GRK2, GRM3, GRN, GSAP,
GSC, GSDMD, GSKIP, GSN, GSR, GSTA2, GSTK1, GSTM4, GSTP1, GSTT1, GTF2H2, GTF2I, GTF3C3, GTF3C5, GTPBP3, GTPBP8, GUCA2B, GYPA, GYPB, GYPC, GYPE, GYS1, GZMA, GZMB, GZMK,
GZMM, H0Y2Z6_HUMAN, H0YN99_HUMAN, H1-2, H1-3, H1-4, H1-5, H2AC11, H2AC13, H2AC15, H2AC16, H2AC17, H2AC20, H2BC10, H2BC4, H2BC5, H2BC6, H2BC7, H2BC8, H3BML4_HUMAN, H3BPM9_HUMAN, H3C1, H3C10, H3C11, H3C12,
H3C2, H3C3, H3C4, H3C6, H3C7, H3C8, H7BYR5_HUMAN, HACD3, HACL1, HADHA, HADHB, HAL, HAMP, HAPLN3, HAS1, HAUS2, HAUS4, HAUS5, HAVCR2, HBA1, HBA2, HBB, HBD, HBM, HBZ,
HCAR1, HCAR3, HCK, HCLS1, HDAC1, HDAC3, HDGF, HDHD5, HEATR1, HELB, HELQ, HELZ, HELZ2, HERC4, HERC6, HEXD, HGD, HGF, HGFAC, HHEX, HIGD1A, HIKESHI, HINT1, HIRA, HIRIP3,
HK2, HK3, HLA-A, HLA-B, HLA-C, HLA-DRB1, HLA-DRB5, HM13, HMCES, HMCN2, HMGA1, HMGCR, HMGN1, HMGN2, HMMR, HNRNPA1, HNRNPC, HNRNPD, HNRNPLL, HNRNPM, HNRNPU, HP, HP1BP3, HPGDS, HPN,
HPS3, HPS4, HPSE, HR, HRH3, HRH4, HS3ST3A1, HSD17B12, HSD17B4, HSH2D, HSP90AA1, HSP90AB1, HSP90B1, HSPA4, HSPB1, HSPBP1, HSPD1, HSPE1, HTR2A, HTR3A, HTT, HUS1, HUWE1, HYOU1, HYPK,
I3L0E3_HUMAN, I3L1I5_HUMAN, ICAM1, ICMT, ICOS, ICOSLG, ID3, IDH3A, IDO1, IDS, IER2, IFFO2, IFI16, IFI35, IFIH1, IFIT5, IFNA1, IFNA13, IFNA17, IFNA21, IFNA5, IFNAR2, IFNG, IFNL2, IFNL3,
IFNLR1, IFNW1, IFT140, IFT25, IFT74, IFT80, IFT81, IGF2R, IGFALS, IGFBP3, IGFBP6, IGLL1, IGSF8, IKBKB, IKZF1, IKZF3, IL10, IL10RA, IL12RB1, IL12RB2, IL13, IL13RA1, IL16, IL17A, IL17F,
IL17RA, IL17RC, IL18, IL18BP, IL18R1, IL1B, IL1R1, IL2, IL21R, IL22, IL23A, IL23R, IL27RA, IL31, IL33R, IL37, IL38, IL4, IL4I1, IL4R, IL5RA, IL6R, IL6ST, IL7R, IL9,
ILF2, ILF3, IMPA1, IMPDH1, IMPDH2, ING3, INIP, INMT, INPP5B, INPP5D, INPP5J, INPP5K, INS, INTS1, INTS10, INTS11, INTS13, INVS, IPO5, IPO7, IPO9, IQGAP2, IRAG2, IRAK3, IRAK4,
IRF2, IRF3, IRF4, IRF7, IRF8, IRS2, ISCA2, ISL1, ITGA2, ITGA2B, ITGA6, ITGAD, ITGAE, ITGAL, ITGAM, ITGAX, ITGB2, ITGB3, ITGB5, ITGB7, ITIH1, ITIH2, ITIH3, ITK, ITM2A,
ITPKB, ITPR1, IVD, IVNS1ABP, IWS1, J3QL51_HUMAN, JADE2, JAK3, JAML, JARID2, JCAD, JKAMP, JPT1, JTB, JUND, JUP, KALRN, KANK2, KANSL1, KAT5, KAT7, KBTBD8, KCNA2, KCNA3, KCNAB1,
KCNAB2, KCNE1, KCNE3, KCNJ11, KCNJ2, KCNJ5, KCNK17, KCNMB3, KCNMB4, KCNN3, KCNN4, KCTD3, KCTD5, KCTD7, KDM2A, KDM5C, KDM5D, KGD4, KHDC4, KHDRBS2, KIAA0513, KIAA0586, KICS2, KIF13B, KIF20B,
KIF23, KIF26B, KIF2C, KIF4A, KIR2DL1, KIR2DL3, KIR2DL4, KIR3DL1, KIR3DX1, KLC2, KLF11, KLF12, KLF2, KLF6, KLHDC3, KLHL21, KLHL36, KLHL4, KLHL5, KLHL6, KLK3, KLRC1, KLRC2, KLRD1, KLRF1,
KLRG1, KLRG2, KLRK1, KMT2C, KMT5A, KNDC1, KNOP1, KRT1, KRT12, KRT19, KRT71, KSR1, KTN1, L3MBTL2, LAG3, LAGE3, LAMC3, LAMP2, LAMTOR2, LAMTOR3, LANCL1, LAPTM5, LARP1B, LARP4B, LARP7,
LAS1L, LASP1, LAT, LAX1, LCK, LCN2, LCP1, LCP2, LDHB, LDLR, LECT2, LEF1, LEFTY1, LEMD2, LETM1, LGALS1, LGALS12, LGALS3BP, LGALS9, LGALSL, LIG1, LILRB1, LILRB2, LILRB3, LILRB4,
LIMA1, LIMS1, LIN9, LIPA, LIPC, LITAF, LMAN1, LMF2, LMNB2, LMO1, LMO7, LOX, LOXL2, LPA, LPAR3, LPAR6, LPCAT1, LPIN2, LPXN, LRCH3, LRIG1, LRMDA, LRP1, LRP8, LRRC25,
LRRC41, LRRFIP2, LSM1, LSM14A, LSM3, LSP1, LTA, LTAP1, LTB, LTBP1, LTBP3, LTC4S, LTF, LTN1, LUC7L, LUC7L2, LUZP1, LY6E, LY75, LY86, LY9, LYL1, LYN, LYPLA1, LYPLAL1,
LYSMD4, LYZ, M6PR, MACROD1, MACROD2, MACROH2A1, MADCAM1, MAEA, MAGEA1, MAGEA2, MAGEA2B, MAGEA3, MAGED1, MAGED2, MAGOH, MAL, MAN2B1, MAN2C1, MANF, MAP1B, MAP1S, MAP2, MAP2K1, MAP2K2, MAP2K3,
MAP2K6, MAP3K1, MAP3K11, MAP3K2, MAP3K5, MAP3K7, MAP3K8, MAP4, MAP4K2, MAP4K5, MAP7D2, MAPK1, MAPK13, MAPK14, MAPK3, MAPK7, MAPK8IP3, MAPRE2, MARCHF2, MARK2, MARK3, MARS1, MAST4, MAT1A, MATK,
MATR3, MAU2, MAVS, MAX, MBD1, MBD2, MBNL1, MBTPS1, MCM10, MCM2, MCM3, MCM5, MDH1, ME2, MECOM, MECP2, MED11, MED15, MED25, MED30, MED4, MEF2B, MEFV, MEGF6, MELK,
MEN1, MERTK, METAP2, METRNL, METTL21A, METTL2A, METTL5, MFNG, MGAT2, MGRN1, MIB2, MICAL1, MICAL3, MICALL2, MID1IP1, MIEF2, MIF, MIF4GD, MIGA2, MINK1, MIS18A, MITF, MKKS, MKNK1, MKNK2,
MKRN2, MLC1, MLL4_HUMAN, MLLT6, MLST8, MMADHC, MMD, MMGT1, MMP19, MMP8, MMP9, MMRN1, MMS19, MOB1A, MOB3C, MORF4L1, MOV10, MPC1, MPDU1, MPEG1, MPHOSPH10, MPHOSPH6, MPHOSPH8, MPHOSPH9, MPI,
MPO, MPP1, MPZL2, MR1, MRAS, MREG, MRPL11, MRPL14, MRPL15, MRPL18, MRPL20, MRPL22, MRPL27, MRPL30, MRPL32, MRPL33, MRPL37, MRPL38, MRPL42, MRPL47, MRPL48, MRPL51, MRPL58, MRPS15, MRPS16,
MRPS17, MRPS23, MRPS24, MRPS25, MRPS28, MRPS7, MRS2, MRTFA, MRTFB, MS4A1, MS4A3, MS4A4A, MS4A6A, MS4A7, MSANTD4, MSH2, MSL2, MSLN, MSN, MSRB1, MSTO1, MSX1, MT-CYB, MT1E, MT1H,
MTA3, MTCH2, MTCP1, MTDH, MTERF2, MTERF4, MTFP1, MTHFD1, MTIF3, MTM1, MTNR1A, MTO1, MTRES1, MTREX, MTRFR, MTSS1, MTX2, MUC15, MVB12B, MXD3, MYBL2, MYBPC1, MYCBP, MYD88, MYH14,
MYH9, MYL4, MYLK, MYLK4, MYNN, MYO18A, MYO18B, MYO1F, MYO1G, MYO7A, MYO7B, MYO9B, MYOC, MYPOP, MYRIP, MZB1, N4BP2, NAA15, NAA16, NAA40, NAA50, NACA, NACA2, NADK, NADSYN1,
NAGK, NAIP, NAMPT, NAP1L1, NAP1L2, NAPA, NAT1, NBEAL2, NBR1, NCAPG, NCF2, NCF4, NCK1, NCK2, NCKAP1L, NCKIPSD, NCOA6, NCR2, NDC80, NDFIP2, NDRG3, NDRG4, NDUA7_HUMAN, NDUFA11, NDUFA2,
NDUFA6, NDUFA7, NDUFA8, NDUFA9, NDUFAF4, NDUFB1, NDUFB10, NDUFB2, NDUFB6, NDUFB8, NDUFB9, NDUFC1, NDUFC2, NDUFS5, NECAP1, NECAP2, NEDD1, NEDD9, NEK2, NEK9, NELFCD, NELFE, NEMF, NFAM1, NFATC1,
NFATC3, NFATC4, NFE2L3, NFIL3, NFKB2, NFKBIA, NFKBID, NFKBIZ, NGF, NGFR, NGLY1, NHEJ1, NHERF1, NHP2, NIBAN1, NIN, NIP7, NIPAL3, NIPSNAP3A, NKG7, NKIRAS2, NKTR, NKX2-3, NKX2-5, NLK,
NLRC4, NLRC5, NLRP1, NLRP11, NLRP12, NLRP3, NLRP6, NME6, NOD1, NOD2, NOL12, NOL9, NOMO2, NONO, NOP16, NOP58, NOS3, NOX5, NPAT, NPHP3, NPHS1, NPIPB3, NPLOC4, NPM1, NPPB,
NPR1, NPR2, NPY1R, NR0B2, NR1D2, NR1H2, NR2F2, NR3C2, NR4A2, NR4A3, NR5A1, NRBF2, NRBP1, NREP, NRTN, NSD2, NSD3, NSFL1C, NSL1, NSMCE1, NSMCE3, NT5C2, NT5C3A, NT5E, NTF3,
NTHL1, NTRK1, NUBP1, NUCB1, NUCB2, NUCKS1, NUDCD1, NUDT1, NUDT15, NUDT2, NUDT4, NUDT5, NUDT9, NUMA1, NUP210, NUP98, NUS1, NUSAP1, NXF1, NXT2, OAS1, OAS2, OAS3, OASL, ODC1,
ODF2L, OFD1, OGFR, OLFML2A, OLFML3, OPRL1, OPRM1, OR56B1, ORC3, ORMDL1, ORMDL2, OSBP, OSBPL11, OSBPL3, OSBPL5, OSBPL7, OSBPL9, OSER1, OSGEP, OSGIN1, OSM, OSTC, OSTF1, OSTM1, OTUB1,
OTUD6B, OTUD7B, OXA1L, OXR1, P14, P2RX1, P2RX4, P2RX5, P2RX7, P2RY1, P2RY10, P2RY12, P2RY13, P2RY2, P2RY8, P4HB, PADI4, PAG1, PAIP2, PAK2, PALM, PAM16, PAMR1, PANK3, PAPLN,
PAPPA, PAPSS1, PARD6A, PARG, PARP15, PARP4, PARP9, PARPBP, PARVB, PARVG, PASK, PAWR, PAX1, PAX5, PBK, PBX3, PCBP1, PCCB, PCDH15, PCDH18, PCDHA2, PCDHB16, PCID2, PCLAF, PCM1,
PCMT1, PCNX2, PCSK5, PCYOX1L, PDAP1, PDCD10, PDCD4, PDCD5, PDCD6IP, PDCD7, PDCL3, PDE12, PDE3A, PDE4A, PDE4D, PDE7A, PDE9A, PDGFRA, PDHA1, PDIA3, PDIK1L, PDLIM1, PDLIM2, PDLIM5, PDLIM7,
PDPK1, PDRG1, PDS5B, PDZD11, PEAK3, PEAR1, PEF1, PELI1, PELO, PERP, PEX1, PEX19, PF4, PFDN1, PFDN2, PFDN5, PFKL, PFKM, PGAM1, PGD, PGGHG, PGK1, PGLYRP2, PGM2, PGPEP1,
PGRMC1, PGS1, PHB2, PHC1, PHF20, PHF23, PHF5A, PHF6, PHIP, PHLDB1, PHLDB2, PHRF1, PI16, PI4KA, PIDD1, PIGA, PIGH, PIGO, PIGP, PIGT, PIK3AP1, PIK3C2B, PIK3CD, PIK3R5, PILRB,
PIM3, PIP4K2A, PIP4P1, PITPNB, PITRM1, PKM, PKN1, PKN2, PLA2G2A, PLA2G2D, PLA2G2F, PLA2G4A, PLA2G4C, PLA2G7, PLAAT4, PLAC8, PLAUR, PLBD1, PLCG1, PLCG2, PLCH2, PLEC, PLEK, PLEKHG2, PLEKHG3,
PLEKHG4, PLEKHG5, PLEKHM1, PLEKHO1, PLK4, PLOD2, PLP2, PLPP6, PLSCR1, PLSCR4, PLVAP, PLXDC2, PM20D1, PMEL, PML, PMP22, PMPCA, PMPCB, PMS2, PNISR, PNKP, PNN, PNP, PNPLA7, PNPO,
PNRC2, POLD1, POLE, POLG, POLK, POLL, POLM, POLQ, POLR1B, POLR1C, POLR1G, POLR3D, POM121, POMP, PON1, POP4, POP5, POU2AF1, POU2F1, POU2F2, PPA1, PPA2, PPARD, PPBP, PPFIBP2,
PPHLN1, PPIA, PPID, PPIF, PPIG, PPIL1, PPIL2, PPM1K, PPM1M, PPME1, PPP1CA, PPP1CB, PPP1R12A, PPP1R12C, PPP1R14A, PPP1R15A, PPP1R16A, PPP1R2, PPP1R3E, PPP1R8, PPP2R2A, PPP3R1, PPP6R1, PPP6R2, PPY,
PQBP1, PRAM1, PRCC, PRDM15, PRDX2, PRDX3, PRDX6, PRELID1, PRELID3A, PRELP, PREP, PRF1, PRG2, PRG4, PRICKLE3, PRKAA1, PRKAB1, PRKAR1A, PRKAR2A, PRKCA, PRKCB, PRKCD, PRKCQ, PRKCSH, PRKD2,
PRKX, PRMT2IP, PRMT5, PRMT6, PRMT7, PRND, PRNP, PROC, PRORP, PRPF19, PRPF40A, PRPS1, PRPS2, PRR4, PRRC1, PRSS16, PRSS21, PRTN3, PRUNE1, PRXL2B, PSAT1, PSD4, PSEN1, PSG9, PSIP1,
PSMA3, PSMA4, PSMA6, PSMA7, PSMB10, PSMB7, PSMC2, PSMC4, PSMD1, PSMD11, PSMD12, PSMD5, PSMD6, PSME1, PSME3, PSME3IP1, PTAFR, PTCD1, PTCRA, PTDSS1, PTDSS2, PTEN, PTGDR2, PTGES3, PTGS1,
PTGS2, PTK2, PTK2B, PTK6, PTMA, PTP4A2, PTPA, PTPN1, PTPN11, PTPN12, PTPN2, PTPN22, PTPN6, PTPN7, PTPRA, PTPRC, PTPRCAP, PTPRF, PTTG1, PTTG1IP, PUDP, PVRIG, PXDC1, PYCARD, PYCR1,
PYCR3, PYGB, PYGL, PYURF, QTRT1, QTRT2, RAB11A, RAB11FIP1, RAB14, RAB1A, RAB21, RAB23, RAB27B, RAB29, RAB31, RAB32, RAB37, RAB3D, RAB3GAP2, RAB6A, RAB8B, RABEP1, RABGAP1, RABGEF1, RABGGTA,
RABIF, RAC1, RAC2, RACK1, RAD17, RAD50, RAD52, RAG2, RALA, RALB, RALBP1, RALGAPA1, RALGPS2, RALY, RAN, RANBP1, RANBP2, RANBP9, RANGRF, RAP1A, RAP1B, RAP1GDS1, RAP2A, RAP2B, RAPGEF1,
RAPGEF2, RAPH1, RARA, RARG, RARS1, RASA2, RASA3, RASA4, RASAL3, RASGRP1, RASGRP2, RASGRP4, RASSF1, RASSF4, RB1CC1, RBBP6, RBBP9, RBIS, RBL2, RBM14, RBM14-RBM4, RBM17, RBM19, RBM22, RBM25,
RBM26, RBM38, RBM4B, RBM6, RBP5, RC3H2, RCAN3, RCC1L, RCC2, RCHY1, RCL1, RCOR1, RCSD1, RDH5, REG3A, RELB, RELL2, RELT, REM1, REPS1, RET, RETREG2, REV1, REV3L, RFTN1,
RFX5, RFXANK, RFXAP, RGS1, RGS13, RGS18, RGS19, RHBDD1, RHBDF2, RHCE, RHOA, RHOT2, RHPN1, RIC1, RIC8A, RIN2, RIN3, RIPK3, RIPOR2, RLIM, RMDN1, RMI2, RNASEL, RNASET2, RND3,
RNF103, RNF111, RNF13, RNF166, RNF181, RNF187, RNF19B, RNF207, RNF213, RNF24, RNF31, RNF41, RNF6, RNH1, RNPEPL1, RNPS1, RO60, RORC, RPE, RPL10, RPL11, RPL13A, RPL17, RPL21, RPL24,
RPL26L1, RPL27, RPL27A, RPL32, RPL36, RPL37A, RPL38, RPL4, RPL7, RPLP0, RPLP2, RPN2, RPP14, RPS10, RPS11, RPS14, RPS17, RPS20, RPS21, RPS24, RPS26, RPS29, RPS3, RPS6KA3, RPS7,
RPSA, RPUSD2, RRM1, RRN3, RRP36, RRP7A, RSAD1, RSF1, RSL1D1, RSL24D1, RSPRY1, RSU1, RTCA, RTCB, RTN1, RTN3, RTN4, RUBCN, RUFY4, RUNX1, RUNX1T1, RUVBL1, RUVBL2, RWDD3, RYR3,
S100A12, S100A4, S100A6, S100A8, S100A9, S1PR4, S1PR5, SAE1, SAFB2, SAMD1, SAMD9L, SAMHD1, SAMM50, SAMSN1, SAP25, SAPCD2, SARAF, SARNP, SASH3, SASS6, SBDS, SBF1, SBNO1, SBNO2, SCAF1,
SCAF11, SCAI, SCAMP2, SCARF1, SCFD1, SCIMP, SCML4, SCO2, SCRN1, SDCBP, SDCCAG8, SDHAF3, SDHC, SDK1, SDR42E1, SEC13, SEC24C, SEC24D, SEC31A, SEC61A1, SEC61G, SEC63, SELL, SELP, SELPLG,
SEMA3G, SEMA4D, SEMA7A, SEMG1, SENP3, SEPTIN1, SEPTIN10, SEPTIN11, SEPTIN2, SEPTIN5, SEPTIN6, SERPINA1, SERPINA9, SERPINB1, SERPINB2, SERPINC1, SERPING1, SERPINI2, SETD2, SF1, SF3A1, SF3A2, SF3B2, SFI1, SG223_HUMAN,
SGCA, SGO2, SH2D1B, SH2D2A, SH3BP1, SH3BP2, SH3GL1, SH3GLB2, SH3KBP1, SH3RF3, SHANK3, SHC2, SHMT1, SHMT2, SHROOM3, SIGLEC1, SIGLEC10, SIGLEC12, SIGLEC15, SIGLEC7, SIGLEC8, SIGLEC9, SIGMAR1, SIK1, SIMC1,
SINHCAF, SIPA1, SIRPA, SIRPB1, SIRPB2, SIRPG, SIRT6, SIRT7, SIT1, SIVA1, SKA1, SKAP1, SKAP2, SKP1, SLA, SLA2, SLAMF1, SLAMF6, SLAMF7, SLAMF8, SLBP, SLC10A2, SLC11A1, SLC12A7, SLC12A8,
SLC14A1, SLC15A3, SLC16A10, SLC16A3, SLC16A5, SLC16A6, SLC17A8, SLC17A9, SLC18A2, SLC19A1, SLC1A4, SLC1A5, SLC25A12, SLC25A37, SLC27A3, SLC2A2, SLC2A5, SLC2A6, SLC35A2, SLC35E2B, SLC35F2, SLC35F5, SLC35F6, SLC35H1, SLC37A2,
SLC38A10, SLC38A11, SLC38A12, SLC39A11, SLC39A3, SLC39A6, SLC40A1, SLC43A2, SLC46A1, SLC46A2, SLC49A3, SLC4A1, SLC60A2, SLC6A4, SLC6A6, SLC7A5, SLC7A7, SLC9A1, SLC9A9, SLF2, SLFN11, SLIRP, SLMAP, SLURP1, SMAD2,
SMAD6, SMAP1, SMAP2, SMARCA5, SMARCAL1, SMARCC2, SMARCD1, SMARCD3, SMC2, SMC3, SMIM12, SMIM24, SMIM8, SMOC2, SMPD4, SMR3B, SMS, SNAP23, SNAPC5, SND1, SNED1, SNRNP200, SNRNP27, SNRPA, SNTB1,
SNX15, SNX17, SNX20, SNX29, SNX3, SOD3, SON, SORBS2, SORD, SORL1, SORT1, SOX6, SOX7, SP110, SP2, SP3, SPAG7, SPARCL1, SPATA13, SPC24, SPCS1, SPHK1, SPHK2, SPIB, SPICE1,
SPIDR, SPINK1, SPINK8, SPINT3, SPMIP4, SPN, SPNS1, SPNS3, SPOCD1, SPOUT1, SPPL2A, SPPL3, SPRR2A, SPRR3, SPSB2, SPTB, SPTBN1, SPTLC2, SRC, SREBF1, SREBF2, SRF, SRGAP3, SRP19, SRP68,
SRPRA, SRRM1, SRRM2, SRSF4, SRSF5, SRSF9, SS18L1, SSNA1, SSPN, SSR4, SSU72, ST14, ST3GAL4, ST6GAL1, STAB2, STAC, STAG1, STAG2, STAM, STAMBP, STAMBPL1, STAP1, STARD3, STARD3NL, STARD7,
STARD9, STAT5B, STIM1, STK10, STK16, STK39, STK40, STOM, STOML2, STON2, STRADA, STRAP, STRIP1, STX4, STX5, STX7, STXBP5, STXBP6, SUCNR1, SUDS3, SUGT1, SULT1A1, SULT1A3, SULT1A4, SULT1C2,
SULT1E1, SUPV3L1, SURF6, SUSD1, SVIL, SWAP70, SWSAP1, SYAP1, SYCE2, SYDE2, SYK, SYNE1, SYNE2, SYNE4, SYNGR2, SYNRG, SYPL1, SYS1, SYT11, SYTL1, SYTL2, SYTL4, SYVN1, SZT2, TAC1,
TADA2A, TAF1C, TAF9, TAGAP, TAGLN, TAGLN2, TANK, TAOK1, TAOK3, TARDBP, TASOR2, TATDN2, TBC1D10C, TBC1D23, TBC1D5, TBC1D7, TBCA, TBCK, TBK1, TBL1X, TBX10, TBX5, TBX6, TBXA2R, TBXAS1,
TC2N, TCAF2, TCAIM, TCEA1, TCEA3, TCF19, TCF25, TCF4, TCF7, TCFL5, TCL1A, TCOF1, TCP1, TCP11L1, TEC, TECR, TEN1, TESPA1, TEX19, TFAM, TFDP2, TFE3, TFIP11, TGFB1, TGFBR3,
TGFBRAP1, TGOLN2, THAP6, THAP7, THBS1, THEMIS, THEMIS2, THNSL2, THOC1, THRAP3, THUMPD1, THUMPD2, THYN1, TIA1, TIGIT, TIMM17B, TIMM21, TIMP1, TIPE2, TIRAP, TJAP1, TJP2, TK1, TKT, TLE5,
TLN1, TLR10, TLR2, TLR3, TLR4, TLR5, TLR9, TLX1, TM2D3, TM9SF1, TM9SF4, TMBIM1, TMC6, TMC8, TMCO6, TMEM106A, TMEM107, TMEM109, TMEM123, TMEM131L, TMEM134, TMEM138, TMEM14C, TMEM150C, TMEM184B,
TMEM208, TMEM216, TMEM230, TMEM231, TMEM242, TMEM243, TMEM245, TMEM258, TMEM259, TMEM267, TMEM40, TMEM59, TMEM60, TMEM63A, TMEM63B, TMEM69, TMEM9, TMEM91, TMLHE, TMPO, TMSB10, TMSB15A, TMSB15B, TMSB4X, TMUB1,
TMX1, TMX2, TNFAIP6, TNFRSF10B, TNFRSF10C, TNFRSF10D, TNFRSF11A, TNFRSF13B, TNFRSF14, TNFRSF17, TNFRSF18, TNFRSF19, TNFRSF1A, TNFRSF25, TNFRSF8, TNFRSF9, TNFSF10, TNFSF11, TNFSF12, TNFSF13, TNFSF13B, TNFSF14, TNIK, TNIP1, TNIP3,
TNNC1, TNNI1, TNNT2, TNPO1, TNS1, TNS3, TOMM40, TOMM70, TOP1, TOP2B, TOR1AIP1, TOR2A, TOX, TP53, TP53INP1, TP53RK, TP63, TP73, TPCN2, TPD52, TPD52L2, TPGS1, TPI1, TPM3, TPM4,
TPP1, TPP2, TRA2B, TRAF1, TRAF2, TRAF3, TRAF3IP2, TRAF3IP3, TRAF5, TRAIP, TRAM1, TRAPPC10, TRAPPC2L, TRAPPC4, TRAPPC6A, TRAPPC6B, TRAT1, TRDMT1, TREM1, TREML1, TREX1, TRIAP1, TRIB1, TRIM13, TRIM17,
TRIM21, TRIM25, TRIM28, TRIM34, TRIM56, TRIM65, TRIM68, TRIO, TRIP10, TRMO, TRMT112, TRMT2B, TRNT1, TROAP, TRPC6, TRPV2, TRUB1, TSC1, TSC2, TSC22D3, TSC22D4, TSEN54, TSNAX, TSPAN7, TSPO,
TSR1, TST, TTR, TTYH2, TTYH3, TUBA1C, TUBA4A, TUBB1, TUBB3, TUBB4B, TUFM, TUT4, TXK, TXN, TXNDC5, TXNDC8, TXNL1, TXNRD1, TYR, TYROBP, TYRP1, U2AF1, U2AF2, UBA1, UBA52,
UBA6, UBA7, UBAC1, UBAC2, UBAP2L, UBASH3B, UBB, UBE2D2, UBE2E3, UBE2F, UBE2G1, UBE2J1, UBE2K, UBE2L3, UBE2L6, UBE2T, UBE2V2, UBE3D, UBE4A, UBIAD1, UBOX5, UBR1, UBR4, UBTD2, UCKL1,
UCP2, UFC1, UGDH, UGP2, UGT1A1, ULK3, ULK4, UMODL1, UMPS, UNC119, UNC13D, UNC50, UNC93A, UQCR10, UQCRFS1, URB1, UROD, USB1, USF2, USHBP1, USP14, USP2, USP24, USP3, USP39,
USP4, USP47, USP8, UTP14C, UTP18, UTY, UVSSA, UXT, VAMP2, VAMP3, VAMP5, VAPB, VASP, VAV1, VCL, VCP, VCPKMT, VDAC1, VDAC2, VDAC3, VDR, VEGFB, VIM, VIPR2, VKORC1L1,
VMAC, VMP1, VNN1, VNN2, VNN3P, VOPP1, VPREB3, VPS13A, VPS13B, VPS26A, VPS26C, VPS29, VPS45, VPS4B, VPS9D1, VSIR, VTA1, VTCN1, VTI1A, VTN, VWA8, VWCE, VWF, WARS1, WAS,
WASF2, WASHC2A, WDFY4, WDR1, WDR73, WDR81, WDTC1, WEE1, WEE2, WHAMM, WIPF1, WNT10A, XAB2, XAF1, XCL1, XCL2, XKR6, XPNPEP1, XPOT, XPR1, XRCC3, YARS1, YBX3, YIF1A, YIF1B,
YIPF4, YKT6, YRDC, YTHDF1, YWHAB, YWHAE, YWHAG, YWHAH, YWHAQ, YWHAZ, YY1, YY1AP1, ZACN, ZAP70, ZBP1, ZBTB18, ZBTB22, ZBTB25, ZBTB32, ZBTB49, ZC3H14, ZC3H15, ZC3H18, ZC3H7A, ZC3HAV1,
ZC3HC1, ZCCHC17, ZCCHC7, ZDHHC17, ZDHHC18, ZDHHC3, ZDHHC4, ZDHHC8, ZER1, ZFC3H1, ZFP37, ZFP62, ZFP64, ZFP91, ZFPM1, ZFTRAF1, ZFY, ZFYVE19, ZFYVE27, ZFYVE28, ZKSCAN1, ZKSCAN2, ZMAT5, ZMIZ2, ZMYM3,
ZMYM5, ZNF12, ZNF135, ZNF14, ZNF140, ZNF16, ZNF160, ZNF17, ZNF175, ZNF18, ZNF180, ZNF182, ZNF185, ZNF19, ZNF211, ZNF213, ZNF22, ZNF224, ZNF23, ZNF24, ZNF25, ZNF254, ZNF26, ZNF28, ZNF3,
ZNF30, ZNF304, ZNF318, ZNF32, ZNF326, ZNF33B, ZNF34, ZNF366, ZNF37A, ZNF382, ZNF385A, ZNF43, ZNF44, ZNF444, ZNF45, ZNF503, ZNF514, ZNF521, ZNF527, ZNF551, ZNF563, ZNF571, ZNF581, ZNF587, ZNF589,
ZNF593, ZNF598, ZNF614, ZNF615, ZNF620, ZNF641, ZNF672, ZNF675, ZNF688, ZNF7, ZNF706, ZNF708, ZNF710, ZNF713, ZNF75A, ZNF75D, ZNF765, ZNF785, ZNF788P, ZNF789, ZNF799, ZNF808, ZNF823, ZNF827, ZNF831,
ZNF839, ZNF844, ZRANB3, ZSCAN18, ZSCAN20, ZSCAN25, ZSCAN29, ZSCAN30, ZSWIM4, ZW10, ZWINT, ZYX, ZZZ3

Identifier: BTO:0000570
Parent terms: part of whole body
Child terms with annotated genes: blood (2067); lymphoid tissue (1718); lymph (551); serum (20)
